Phenotype: abnormal development of neural tube
Species: Xenopus tropicalis
Database: Xenbase phenotype annotations
Description: An abnormal development of the neural tube.
Identifier: XPO:0131853

Genes whose perturbation gives this phenotype (2):
- skida1 (SKI/DACH domain containing 1): morpholino injection PMID:17112317
- cdk2ap2 (cyclin-dependent kinase 2 associated protein 2): morpholino injection PMID:17112317
